Organism: Homo sapiens
Source: ChEA3 tissue library, colon
Content: genes co-expressed with the factor in samples of this tissue

Co-expressed genes (300):
FZD5, PLCE1, SLC4A4, CLMN, RBM47, PPARGC1A, SLC9A2, KIF13B, MYO1D, FRYL, ARHGAP44, TFCP2L1, FMN1, ATP8B1, MAGI3, NAPEPLD, RREB1, AHCYL2, CPT1A, TLN2, MBOAT1, PADI2, PLEKHA6, SHROOM3, FARP2,
NR3C2, CTNND1, CRYBG1, KIF16B, SYTL2, KIAA1671, DOP1B, NEO1, PPARGC1B, ZZEF1, PLEKHH1, SH3BGRL2, PKP2, PRR5L, ZDHHC23, SH3RF2, TMEM131, VAV3, UNC13B, PDE8A, SLC22A5, SLC22A23, RAVER2, SLC26A2, HNF4A,
GPD1L, SIPA1L2, AKAP9, PDCD4, MTMR11, NCOR1, DSC2, MCTP2, ATP8A1, TCEA3, AKAP1, PHLPP2, MYO5B, CNTN3, BRPF3, A1CF, ATP10B, PCLO, CA12, ACOX1, SGK2, ANK3, SUCLG2, FCGBP, SLC35A3,
SLC35D1, MICAL3, VPS13D, CNNM4, KDM4C, XK, MAOA, GPBP1L1, ZNF91, IQGAP2, PLEKHA7, TACC2, LRRC31, MECOM, NEDD4L, AFDN, MLXIP, MOB3B, NIPAL2, BDH1, SEMA5A, TEP1, PAQR8, KMT2E, VDR,
PLD1, CFTR, GALNT12, GUCY2C, SIPA1L3, CAST, P2RY1, LRRFIP2, SLC17A4, USP54, MYO7B, PAPSS2, TMEM236, SH3D19, ARHGEF10L, CDH1, CAPN5, TLCD4, MYB, GOLM1, NXPE1, SPPL2A, CGN, CDKN2B, MYO5C,
ABR, TRPM6, MIER3, EXPH5, ENTPD5, KLF5, ERBB3, LRRC19, ABO, ABCC3, MIER1, LGR4, PIK3C2B, GOLIM4, INSR, CHP2, TRPM4, DYRK2, ACVR1C, NR5A2, ATP2C2, MAVS, COBL, TJP3, CES3,
TRABD2A, TOX3, WASHC2C, SEMA6A, ADCY6, APPL2, RALGPS1, NR1I2, EIF4G3, RALGAPA2, ARHGAP32, MAP7, FAR2, CWH43, PTGDR, CHP1, BCL2L15, RAPGEFL1, CDH17, DSG2, GOLGA3, TRAPPC10, WNK2, CDC50B, MYH14,
CD2AP, MGLL, ANKDD1B, HMGCS2, SLC4A10, CKMT1A, CASD1, ABCA5, PAG1, TRAK1, KLF3, SACK1B, HSD11B2, ESRP1, KIAA1217, VIPR1, GAREM1, NDUFS1, NRARP, B4GALNT2, GRAMD4, DNM2, SYTL4, TMEM168, WSCD1,
AKAP19, CMBL, SDHAP2, KMT2C, SOWAHB, SYNE2, PTPN21, EPHA10, MUC4, EPHX2, MYO1E, NET1, ABCB11, PITPNM3, PDCD6IP, PGGT1B, UGP2, PARM1, PCDH1, GAB1, PDE3A, CCDC68, MAPK13, PTPRF, RP11-172C16.4,
RAPGEF5, LETM1, OTULINL, NIPAL1, PTPRD, LLGL2, ATP1A1, ANKHD1, HDAC1P1, DAB2IP, SMIM14, TDP2, ARFGEF1, PHYKPL, DOCK1, SLC9A3, TMEM87B, SPG11, PLCH1, EHHADH, RETSAT, HNF1B, EPB41L4B, FHDC1, TPD52,
TMT1A, MUC12, ANO10, NRIP1, MTM1, HECTD4, PTPRK, SLC41A2, LRRC1, GPA33, RAB11FIP1, FGFR2, PROM2, FNIP2, ZNF808, SLC25A24, LIMA1, PWWP2A, MAST2, VSIG10, CHD9, ARSD, HEPH, PLCD1, PHKB,
MARCKS, MARVELD3, KRT20, TRIM36, SH3RF1, MACIR, ASAP3, C2CD5, HHLA2, NOL4L, EDEM3, FBXO34, CD24, RNF152, ILDR1, DSP, DENND1B, USP53, NEURL1B, CMTM4, GALNT7, TMCC3, SULT1B1, GNAQ, PACSIN2

Transcription factor: SATB2 (SATB homeobox 2)
